Organism: Drosophila melanogaster
Source: FlyEnrichr library GO Biological Process 2018
Set type: genes annotated to a Gene Ontology biological process

Genes (18):
- eIF4A (eukaryotic translation initiation factor 4A)
- Ote (Otefin)
- pelo (pelota)
- InR (Insulin-like receptor)
- wcd (wicked)
- l(2)gd1 (lethal (2) giant discs 1)
- twin (twin)
- loqs (loquacious)
- bam (bag of marbles)
- shrb (shrub)
- eff (effete)
- piwi (P-element induced wimpy testis)
- egg (eggless)
- asp (abnormal spindle)
- dally (division abnormally delayed)
- Su(var)3-9 (Suppressor of variegation 3-9)
- ALiX (ALG-2 interacting protein X)
- aurB (aurora B)

Set: female germ-line stem cell asymmetric division (GO:0048132)
